# helicase activity (GO:0004386)

Organism: Homo sapiens
Source: miEAA, GO Annotations indirect mature

microRNAs (450):
hsa-let-7a-3p hsa-let-7a-5p hsa-let-7b-3p hsa-let-7b-5p hsa-let-7c-5p hsa-let-7d-5p hsa-let-7e-5p hsa-let-7f-1-3p hsa-let-7f-5p hsa-let-7g-5p hsa-let-7i-5p hsa-miR-1-3p hsa-miR-101-3p hsa-miR-103a-3p hsa-miR-106a-5p hsa-miR-106b-5p hsa-miR-107 hsa-miR-1199-3p hsa-miR-1225-5p hsa-miR-1226-3p hsa-miR-1227-3p hsa-miR-1229-3p hsa-miR-1237-3p hsa-miR-1238-3p hsa-miR-124-3p
hsa-miR-1248 hsa-miR-125a-3p hsa-miR-125a-5p hsa-miR-125b-5p hsa-miR-1273h-5p hsa-miR-1275 hsa-miR-1277-5p hsa-miR-128-3p hsa-miR-1281 hsa-miR-1284 hsa-miR-1285-3p hsa-miR-1286 hsa-miR-1295b-5p hsa-miR-1296-5p hsa-miR-1304-3p hsa-miR-1307-3p hsa-miR-130a-3p hsa-miR-130b-3p hsa-miR-1323 hsa-miR-139-5p hsa-miR-143-3p hsa-miR-145-5p hsa-miR-148a-3p hsa-miR-148b-3p hsa-miR-149-3p
hsa-miR-149-5p hsa-miR-150-3p hsa-miR-151a-5p hsa-miR-152-3p hsa-miR-155-5p hsa-miR-15a-3p hsa-miR-15b-5p hsa-miR-16-5p hsa-miR-17-5p hsa-miR-1827 hsa-miR-183-5p hsa-miR-186-5p hsa-miR-187-5p hsa-miR-18a-3p hsa-miR-18b-3p hsa-miR-190a-3p hsa-miR-1910-3p hsa-miR-1912-3p hsa-miR-192-5p hsa-miR-193b-3p hsa-miR-196a-3p hsa-miR-197-3p hsa-miR-199a-5p hsa-miR-199b-5p hsa-miR-19a-3p
hsa-miR-19b-3p hsa-miR-200b-3p hsa-miR-202-3p hsa-miR-202-5p hsa-miR-203a-3p hsa-miR-204-3p hsa-miR-2053 hsa-miR-206 hsa-miR-208a-3p hsa-miR-208b-3p hsa-miR-20a-5p hsa-miR-20b-5p hsa-miR-21-5p hsa-miR-215-5p hsa-miR-216a-3p hsa-miR-216b-3p hsa-miR-218-5p hsa-miR-22-3p hsa-miR-221-3p hsa-miR-222-3p hsa-miR-224-3p hsa-miR-23b-3p hsa-miR-24-1-5p hsa-miR-24-2-5p hsa-miR-24-3p
hsa-miR-2467-3p hsa-miR-25-3p hsa-miR-2681-5p hsa-miR-2682-3p hsa-miR-26a-5p hsa-miR-26b-5p hsa-miR-27b-3p hsa-miR-28-3p hsa-miR-2909 hsa-miR-29a-3p hsa-miR-29a-5p hsa-miR-29b-2-5p hsa-miR-29b-3p hsa-miR-29c-3p hsa-miR-300 hsa-miR-301a-3p hsa-miR-301b-3p hsa-miR-302b-5p hsa-miR-302c-5p hsa-miR-302d-5p hsa-miR-30a-5p hsa-miR-30b-3p hsa-miR-30b-5p hsa-miR-30c-5p hsa-miR-30d-5p
hsa-miR-30e-5p hsa-miR-3120-3p hsa-miR-3124-3p hsa-miR-3130-3p hsa-miR-3130-5p hsa-miR-3143 hsa-miR-3149 hsa-miR-3152-5p hsa-miR-3153 hsa-miR-3154 hsa-miR-3157-3p hsa-miR-3158-3p hsa-miR-3173-3p hsa-miR-3175 hsa-miR-3178 hsa-miR-3187-3p hsa-miR-3187-5p hsa-miR-3192-5p hsa-miR-320a-3p hsa-miR-320b hsa-miR-324-5p hsa-miR-326 hsa-miR-330-3p hsa-miR-330-5p hsa-miR-331-3p
hsa-miR-335-5p hsa-miR-337-3p hsa-miR-345-3p hsa-miR-34a-5p hsa-miR-34c-5p hsa-miR-3529-5p hsa-miR-3609 hsa-miR-361-5p hsa-miR-3611 hsa-miR-3612 hsa-miR-3613-3p hsa-miR-3613-5p hsa-miR-3617-5p hsa-miR-3654 hsa-miR-3658 hsa-miR-3663-5p hsa-miR-3664-3p hsa-miR-3666 hsa-miR-3672 hsa-miR-3674 hsa-miR-3681-3p hsa-miR-3688-5p hsa-miR-3689a-3p hsa-miR-3689b-3p hsa-miR-3689c
hsa-miR-3689d hsa-miR-370-3p hsa-miR-371a-5p hsa-miR-371b-5p hsa-miR-372-5p hsa-miR-373-5p hsa-miR-378a-3p hsa-miR-378a-5p hsa-miR-379-5p hsa-miR-381-3p hsa-miR-383-3p hsa-miR-3908 hsa-miR-3920 hsa-miR-3924 hsa-miR-3929 hsa-miR-3934-5p hsa-miR-411-5p hsa-miR-421 hsa-miR-423-3p hsa-miR-425-5p hsa-miR-4252 hsa-miR-4257 hsa-miR-4271 hsa-miR-4272 hsa-miR-4277
hsa-miR-4284 hsa-miR-4295 hsa-miR-4302 hsa-miR-431-3p hsa-miR-4310 hsa-miR-4311 hsa-miR-4314 hsa-miR-4319 hsa-miR-432-5p hsa-miR-4428 hsa-miR-4435 hsa-miR-4446-3p hsa-miR-4447 hsa-miR-4450 hsa-miR-4451 hsa-miR-4455 hsa-miR-4458 hsa-miR-4463 hsa-miR-4468 hsa-miR-4472 hsa-miR-4476 hsa-miR-4477b hsa-miR-4478 hsa-miR-4482-5p hsa-miR-4486
hsa-miR-449a hsa-miR-449b-5p hsa-miR-4500 hsa-miR-4504 hsa-miR-451b hsa-miR-4520-3p hsa-miR-4524a-3p hsa-miR-4525 hsa-miR-4533 hsa-miR-4536-5p hsa-miR-4537 hsa-miR-454-3p hsa-miR-4540 hsa-miR-4635 hsa-miR-4638-3p hsa-miR-4638-5p hsa-miR-4646-5p hsa-miR-4649-5p hsa-miR-4650-3p hsa-miR-4653-3p hsa-miR-4662a-5p hsa-miR-4665-5p hsa-miR-4666a-3p hsa-miR-4667-5p hsa-miR-4668-5p
hsa-miR-4672 hsa-miR-4676-5p hsa-miR-4684-5p hsa-miR-4688 hsa-miR-4700-5p hsa-miR-4701-5p hsa-miR-4704-3p hsa-miR-4707-3p hsa-miR-4723-5p hsa-miR-4725-3p hsa-miR-4728-5p hsa-miR-4732-3p hsa-miR-4733-3p hsa-miR-4747-5p hsa-miR-4755-3p hsa-miR-4767 hsa-miR-4768-5p hsa-miR-4772-3p hsa-miR-4779 hsa-miR-4793-3p hsa-miR-4796-3p hsa-miR-4797-5p hsa-miR-4802-5p hsa-miR-483-3p hsa-miR-484
hsa-miR-485-5p hsa-miR-486-3p hsa-miR-490-3p hsa-miR-492 hsa-miR-493-3p hsa-miR-499a-5p hsa-miR-500b-3p hsa-miR-5010-5p hsa-miR-5011-3p hsa-miR-5011-5p hsa-miR-505-3p hsa-miR-508-5p hsa-miR-5088-5p hsa-miR-5089-3p hsa-miR-510-5p hsa-miR-514a-5p hsa-miR-5189-5p hsa-miR-5196-5p hsa-miR-519d-3p hsa-miR-520f-5p hsa-miR-522-3p hsa-miR-526b-3p hsa-miR-541-3p hsa-miR-543 hsa-miR-545-3p
hsa-miR-548a-3p hsa-miR-548ah-5p hsa-miR-548an hsa-miR-548ar-3p hsa-miR-548at-5p hsa-miR-548au-3p hsa-miR-548az-3p hsa-miR-548az-5p hsa-miR-548b-3p hsa-miR-548c-3p hsa-miR-548e-3p hsa-miR-548f-3p hsa-miR-548m hsa-miR-548n hsa-miR-548o-3p hsa-miR-548s hsa-miR-548t-5p hsa-miR-548v hsa-miR-554 hsa-miR-5579-5p hsa-miR-558 hsa-miR-5583-3p hsa-miR-5584-3p hsa-miR-5586-3p hsa-miR-5681a
hsa-miR-5698 hsa-miR-575 hsa-miR-580-5p hsa-miR-582-5p hsa-miR-587 hsa-miR-588 hsa-miR-590-3p hsa-miR-6072 hsa-miR-6074 hsa-miR-609 hsa-miR-612 hsa-miR-613 hsa-miR-6131 hsa-miR-6134 hsa-miR-615-3p hsa-miR-616-5p hsa-miR-619-5p hsa-miR-625-5p hsa-miR-627-3p hsa-miR-634 hsa-miR-641 hsa-miR-644a hsa-miR-646 hsa-miR-6499-5p hsa-miR-650
hsa-miR-6501-3p hsa-miR-6506-5p hsa-miR-6511a-5p hsa-miR-6512-3p hsa-miR-654-5p hsa-miR-655-5p hsa-miR-661 hsa-miR-665 hsa-miR-668-3p hsa-miR-670-3p hsa-miR-670-5p hsa-miR-6716-5p hsa-miR-6720-5p hsa-miR-6721-5p hsa-miR-6726-3p hsa-miR-6729-5p hsa-miR-6733-5p hsa-miR-6739-5p hsa-miR-6741-3p hsa-miR-6743-5p hsa-miR-6753-5p hsa-miR-6757-3p hsa-miR-6768-5p hsa-miR-6771-3p hsa-miR-6772-5p
hsa-miR-6776-5p hsa-miR-6778-3p hsa-miR-6779-5p hsa-miR-6780a-5p hsa-miR-6780b-5p hsa-miR-6781-3p hsa-miR-6783-5p hsa-miR-6785-5p hsa-miR-6790-3p hsa-miR-6791-3p hsa-miR-6799-5p hsa-miR-6807-5p hsa-miR-6809-3p hsa-miR-6821-3p hsa-miR-6829-3p hsa-miR-6832-3p hsa-miR-6832-5p hsa-miR-6833-3p hsa-miR-6834-3p hsa-miR-6836-3p hsa-miR-6838-3p hsa-miR-6843-3p hsa-miR-6848-3p hsa-miR-6849-3p hsa-miR-6851-5p
hsa-miR-6857-5p hsa-miR-6858-3p hsa-miR-6860 hsa-miR-6861-5p hsa-miR-6864-3p hsa-miR-6868-3p hsa-miR-6870-5p hsa-miR-6876-5p hsa-miR-6878-5p hsa-miR-6882-3p hsa-miR-6883-5p hsa-miR-6884-5p hsa-miR-6888-5p hsa-miR-6890-3p hsa-miR-6891-3p hsa-miR-6891-5p hsa-miR-6892-5p hsa-miR-6893-3p hsa-miR-7106-5p hsa-miR-7111-5p hsa-miR-7150 hsa-miR-7157-5p hsa-miR-7160-5p hsa-miR-7162-3p hsa-miR-744-5p
hsa-miR-759 hsa-miR-764 hsa-miR-765 hsa-miR-766-3p hsa-miR-769-3p hsa-miR-7703 hsa-miR-7849-3p hsa-miR-7851-3p hsa-miR-7977 hsa-miR-8089 hsa-miR-873-3p hsa-miR-873-5p hsa-miR-877-3p hsa-miR-885-3p hsa-miR-891a-3p hsa-miR-92a-2-5p hsa-miR-92a-3p hsa-miR-93-3p hsa-miR-93-5p hsa-miR-935 hsa-miR-939-3p hsa-miR-96-5p hsa-miR-98-3p hsa-miR-98-5p hsa-miR-99a-5p
